Organism: Mus musculus
Source: miEAA, miRTarBase mature

microRNAs (8):
mmu-let-7b-5p, mmu-miR-17-5p, mmu-miR-181a-5p, mmu-miR-297a-5p, mmu-miR-301b-3p, mmu-miR-30e-5p, mmu-miR-362-5p, mmu-miR-425-5p

microRNA set: Cpeb4
